# embryonic liver development

Organism: Homo sapiens
Source: Gene Ontology annotations
Aspect: biological process
Evidence codes: IEA electronic annotation; ISS sequence or structural similarity

The process occurring during the embryonic phase whose specific outcome is the progression of the liver over time, from its formation to the mature structure.

Genes annotated directly (1):
- TGFB1 (transforming growth factor beta 1): involved in, ISS; IEA

Identifier: GO:1990402
Parent terms: is a embryonic organ development
